Organism: Homo sapiens
Source: singleCellBase
Tissue: NA

Markers, PMID 31348891 (31):
- B4GALNT2 (beta-1,4-N-acetyl-galactosaminyltransferase 2 (SID blood group))
- RP11-747D18.1
- RP11-395P17.11
- CKMT1B (creatine kinase, mitochondrial 1B)
- FAM3D (FAM3 metabolism regulating signaling molecule D)
- TMEM82 (transmembrane protein 82)
- RBBP8NL (RBBP8 N-terminal like)
- CYP2B6 (cytochrome P450 family 2 subfamily B member 6)
- RP11-680F8.1
- TMEM72 (transmembrane protein 72)
- CKMT1A (creatine kinase, mitochondrial 1A)
- AOC1 (amine oxidase copper containing 1)
- LINC03078 (long independently transcribed non-coding RNA 3078)
- STX19 (syntaxin 19)
- NXPE2 (neurexophilin and PC-esterase domain family member 2)
- CELA3A (chymotrypsin like elastase 3A)
- LGALS4 (galectin 4)
- GPR15LG (G protein-coupled receptor 15 ligand)
- SCGB2A1 (secretoglobin family 2A member 1)
- RP11-349K16.1
- CAPN8 (calpain 8)
- SLC17A4 (solute carrier family 17 member 4)
- EDN2 (endothelin 2)
- CTD-2547H18.1
- PITX2 (paired like homeodomain 2)
- C1orf116 (chromosome 1 open reading frame 116)
- SL
- SMIM22 (small integral membrane protein 22)
- BEST2 (bestrophin 2)
- MIR194-2 (microRNA 194-2)
- PLA2G10 (phospholipase A2 group X)

Markers, PMID 32532809 (3):
- Exorh
- GNAT1 (G protein subunit alpha transducin 1)
- GNGT1 (G protein subunit gamma transducin 1)

Cell type: Epithelial cells, NA
Subtypes: Nephron epithelial cells
Papers: Intra-and Inter-cellular Rewiring of Human Colon during Uicerative Colitis | The single-cell transcriptomic landscape of early human diabetic nephropathy
